constitutive secretory pathway
Homo sapiens, Gene Ontology annotations

A process of exocytosis found in all eukaryotic cells, in which transport vesicles destined for the plasma membrane leave the trans-Golgi network in a steady stream. Upon exocytosis, the membrane proteins and lipids in these vesicles provide new components for the plasma membrane, and the soluble proteins inside the vesicles are released into the extracellular space.

Identifier: GO:0045054
Synonyms: constitutive exocytosis
Parent terms: is a exocytosis
Aspect: biological process
Evidence codes: IBA biological aspect of ancestor; IGI genetic interaction; IMP mutant phenotype; TAS traceable author statement

Genes annotated directly (6):
- BICD1 (BICD cargo adaptor 1): involved in, TAS PMID:20089649
- RAB11B (RAB11B, member RAS oncogene family): involved in, IMP PMID:14627637; IBA
- RAB3A (RAB3A, member RAS oncogene family): involved in, TAS PMID:15217342
- TMEM167A (transmembrane protein 167A): involved in, IGI with TMEM167B PMID:19942856
- TMEM167B (transmembrane protein 167B): involved in, IGI with TMEM167A PMID:19942856
- TRAPPC11 (trafficking protein particle complex subunit 11): involved in, IMP PMID:19942856
